# SLC25A46

Organism: Homo sapiens
Source: miEAA, NPInter mature

microRNAs (23):
hsa-miR-4330 hsa-miR-182-3p hsa-miR-4266 hsa-miR-377-3p hsa-miR-516b-3p hsa-miR-493-5p hsa-miR-3171 hsa-miR-590-3p hsa-miR-548k hsa-miR-376a-5p hsa-miR-141-3p hsa-miR-155-3p hsa-miR-6088 hsa-miR-466 hsa-miR-369-3p hsa-miR-4770 hsa-miR-200a-3p hsa-miR-1197 hsa-miR-143-3p hsa-miR-488-3p hsa-miR-1912-3p hsa-miR-573 hsa-miR-744-3p
